# response to sorbitol

Organism: Arabidopsis thaliana
Source: Gene Ontology annotations
Aspect: biological process
Evidence codes: IEP expression pattern

Any process that results in a change in state or activity of a cell or an organism (in terms of movement, secretion, enzyme production, gene expression, etc.) as a result of a sorbitol stimulus.

Genes annotated directly (5):
- CAD1: involved in, IEP PMID:38714014
- AT1G12080 (Vacuolar calcium-binding protein-like protein): acts upstream of positive effect, IEP PMID:17145720
- AT3G59370 (Vacuolar calcium-binding protein-like protein): acts upstream of negative effect, IEP PMID:17145720
- AT1G62480 (Vacuolar calcium-binding protein-like protein): acts upstream of positive effect, IEP PMID:17145720
- SUS1 (sucrose synthase 1): involved in, IEP PMID:10567234

Further genes annotated to more specific terms (1):
- PCAP1 (plasma-membrane associated cation-binding protein 1)

Identifier: GO:0072708
Synonyms: response to glucitol
Parent terms: is a response to carbohydrate
Child terms with annotated genes: cellular response to sorbitol (1)
